Organism: Homo sapiens
Source: Human Phenotype Ontology gene annotations

Genes with this phenotype in their diseases (1):
- FOCAD (focadhesin): liver disease, severe congenital (OMIM:619991, 7/14)

Further genes annotated to more specific terms (9):
AHCY, LIPA, MPV17, PCK1, PCYT1A, PSKH1, SLC37A4, STAT3, UGGT1

Phenotype: Abnormal hepatic echogenicity
Any deviation from the normal degree of echogenicity of the liver on sonography. Echogenicity refers to the ability of a tissue to reflect or transmit ultrasound waves in the context of surrounding tissues. Whenever there is an interface of structures with different echogenicities, a visible difference in contrast will be apparent on the screen. Based on echogenicity, a structure can be characterized as hyperechoic (white on the screen), hypoechoic (gray on the screen) and anechoic (black on the screen).
Identifier: HP:0031142
Parent terms: is a Abnormal liver sonography
Child terms with annotated genes: Increased hepatic echogenicity (8); Decreased hepatic echogenicity (1)
